Set: 19717424-SuppTable1
Species: Mus musculus
Database: Enrichr library GeneSigDB
Study: PMID:19717424
Set type: gene signatures transcribed from tables of published papers
Resource: https://pubmed.ncbi.nlm.nih.gov/22110038/

Genes (77):
Chdh, Glul, Hlf, Sfrp2, Grb10, Dusp9, Etv5, Rbp7, Rcn2, Dcxr, Ca13, Tcim, Ltf, Abhd5, Slc1a1, Fgfr1, Dusp6, Apobr, Ddit4, Npnt, Spred2, Hp, Tjp3, Dgat1, Trf,
Zfp422, Ckmt1, Nfib, Slc15a2, Plekha2, Pkp1, Lzts2, Pgd, Anxa1, Egln3, Lig3, Cpd, Hspa1b, Nupr1, Spred1, Emid1, Nt5c2, C3, Spry2, Ttc3, Tmprss4, Cbr2, Pip, Bid, Xpnpep1,
Chka, Sycp3, Msra, Skp2, Chpt1, Nudt4, Cryab, Bex2, Selenbp1, Trim46, Bcat2, Ctbp2, Sh3d19, Cyp2f2, Chn2, Slc6a15, Rnf128, Tkt, Ppfibp2, Hsd17b4, Col9a1, Tmprss2, Hjurp, Add3, Deptor,
Stk26, Socs2
